U2 snRNA (2'-O-methyladenosine-N6)-methyltransferase activity
Homo sapiens, Gene Ontology annotations

Catalysis of the reaction: a 2'-O-methyladenosine in U2 snRNA + S-adenosyl-L-methionine = an N6-methyl-2'-O-methyladenosine in U2 snRNA + S-adenosyl-L-homocysteine + H+; methylates the 6th position of adenine residues with a pre-deposited 2'-O-methylation.

Identifier: GO:0106347
Synonyms: U2 snRNA (2'-O-methyladenosine) m6 methyltransferase activity
Parent terms: is a snRNA methyltransferase activity
Aspect: molecular function
Evidence codes: EXP inferred from experiment; IEA electronic annotation

Genes annotated directly (1):
- METTL4 (methyltransferase 4, N6-adenosine): enables, EXP PMID:31913360; IEA
